microRNA set: endocardial cushion to mesenchymal transition
Species: Homo sapiens
Database: miEAA, miRPathDB GO Biological process mature

microRNAs (1):
hsa-miR-181a-5p
